anlage in statu nascendi
Drosophila melanogaster, Alliance of Genome Resources curated wild-type expression

Domain that is in the process of forming an anlage and does not yet coincide 1:1 with a mature structure. These domains can be identified based on the expression of genes characteristic of the corresponding anlagen and are typically found in the early blastoderm.

Identifier: FBbt:00005413
Parent terms: is a developing embryonic structure
Child terms with annotated genes: clypeo-labral anlage in statu nascendi (26); amnioserosa anlage in statu nascendi (4); hindgut anlage in statu nascendi (71); visual anlage in statu nascendi (229); dorsal head epidermis anlage in statu nascendi (228); antennal anlage in statu nascendi (223); hypopharynx anlage in statu nascendi (9)

Genes expressed here (193):
- Ac78C: (embryonic stage 5, RNA in situ); (embryonic stage 4, RNA in situ); 1 more
- ACOX1: (embryonic stage 5, RNA in situ); (embryonic stage 4, RNA in situ); 1 more
- Adgf-A: (embryonic stage 6, RNA in situ); (embryonic stage 5, RNA in situ); 1 more
- Alh: (embryonic stage 5, RNA in situ); (embryonic stage 4, RNA in situ); 1 more
- Alp1: (embryonic stage 4, RNA in situ); (embryonic stage 5, RNA in situ); 1 more
- Ama: (embryonic stage 4, RNA in situ); (embryonic stage 5, RNA in situ); 1 more
- Ance: (embryonic stage 4, RNA in situ); (embryonic stage 5, RNA in situ); 1 more
- aos: (embryonic stage 4, RNA in situ); (embryonic stage 5, RNA in situ); 1 more
- ArfGAP3 (ADP-ribosylation factor GTPase activating protein 3): (embryonic stage 5, RNA in situ); (embryonic stage 6, RNA in situ); 1 more
- atos (atossa): (embryonic stage 4, RNA in situ); (embryonic stage 5, RNA in situ); 1 more
- babos: (embryonic stage 4, RNA in situ); (embryonic stage 5, RNA in situ); 1 more
- Best2: (embryonic stage 4, RNA in situ); (embryonic stage 5, RNA in situ); 1 more
- bib (big brain): (embryonic stage 6, RNA in situ); (embryonic stage 4, RNA in situ); 1 more
- bnb: (embryonic stage 6, RNA in situ); (embryonic stage 4, RNA in situ); 1 more
- BNIP3: (embryonic stage 5, RNA in situ); (embryonic stage 4, RNA in situ); 1 more
- brv2: (embryonic stage 6, RNA in situ); (embryonic stage 4, RNA in situ); 1 more
- bwa: (embryonic stage 6, RNA in situ); (embryonic stage 4, RNA in situ); 1 more
- cad: (embryonic stage 6, RNA in situ); (embryonic stage 5, RNA in situ); 1 more
- CalpA: (embryonic stage 5, RNA in situ); (embryonic stage 6, RNA in situ); 1 more
- Calx: (embryonic stage 5, RNA in situ); (embryonic stage 6, RNA in situ); 1 more
- cas: (embryonic stage 6, RNA in situ); (embryonic stage 4, RNA in situ); 1 more
- CenG1A: (embryonic stage 4, RNA in situ); (embryonic stage 5, RNA in situ); 1 more
- CG10479: (embryonic stage 4, RNA in situ); (embryonic stage 6, RNA in situ); 1 more
- CG10939: (embryonic stage 5, RNA in situ); (embryonic stage 6, RNA in situ); 1 more
- CG1103: (embryonic stage 5, RNA in situ); (embryonic stage 6, RNA in situ); 1 more
- CG11696: (embryonic stage 6, RNA in situ); (embryonic stage 4, RNA in situ); 1 more
- CG12708: (embryonic stage 5, RNA in situ); (embryonic stage 6, RNA in situ); 1 more
- CG13607: (embryonic stage 6, RNA in situ); (embryonic stage 5, RNA in situ); 1 more
- CG13894: (embryonic stage 6, RNA in situ); (embryonic stage 5, RNA in situ); 1 more
- CG14427: (embryonic stage 6, RNA in situ); (embryonic stage 5, RNA in situ); 1 more
- CG17724: (embryonic stage 4, RNA in situ); (embryonic stage 5, RNA in situ); 1 more
- CG18549: (embryonic stage 4, RNA in situ); (embryonic stage 5, RNA in situ); 1 more
- CG2162: (embryonic stage 5, RNA in situ); (embryonic stage 6, RNA in situ); 1 more
- CG31038: (embryonic stage 5, RNA in situ); (embryonic stage 6, RNA in situ); 1 more
- CG31871: (embryonic stage 6, RNA in situ); (embryonic stage 4, RNA in situ); 1 more
- CG32982: (embryonic stage 5, RNA in situ); (embryonic stage 6, RNA in situ); 1 more
- CG33099: (embryonic stage 6, RNA in situ); (embryonic stage 4, RNA in situ); 1 more
- CG34155: (embryonic stage 5, RNA in situ); (embryonic stage 4, RNA in situ); 1 more
- CG3625 (uncharacterized protein): (embryonic stage 6, RNA in situ); (embryonic stage 4, RNA in situ); 1 more
- CG43394: (embryonic stage 6, RNA in situ); (embryonic stage 5, RNA in situ); 1 more
- CG5002: (embryonic stage 6, RNA in situ); (embryonic stage 4, RNA in situ); 1 more
- CG5532: (embryonic stage 4, RNA in situ); (embryonic stage 6, RNA in situ); 1 more
- CG6654: (embryonic stage 4, RNA in situ); (embryonic stage 6, RNA in situ); 1 more
- CG7182: (embryonic stage 6, RNA in situ); (embryonic stage 4, RNA in situ); 1 more
- CG7215: (embryonic stage 4, RNA in situ); (embryonic stage 5, RNA in situ); 1 more
- CG8289 (uncharacterized protein): (embryonic stage 6, RNA in situ); (embryonic stage 4, RNA in situ); 1 more
- CG8654: (embryonic stage 6, RNA in situ); (embryonic stage 5, RNA in situ); 1 more
- CG9514: (embryonic stage 5, RNA in situ); (embryonic stage 6, RNA in situ); 1 more
- CG9986: (embryonic stage 4, RNA in situ); (embryonic stage 5, RNA in situ); 1 more
- chn: (embryonic stage 6, RNA in situ); (embryonic stage 4, RNA in situ); 1 more
- Chrac-14: (embryonic stage 6, RNA in situ); (embryonic stage 5, RNA in situ); 1 more
- chrb: (embryonic stage 5, RNA in situ); (embryonic stage 4, RNA in situ); 1 more
- Cog4: (embryonic stage 5, RNA in situ); (embryonic stage 4, RNA in situ); 1 more
- comm: (embryonic stage 5, RNA in situ); (embryonic stage 6, RNA in situ); 1 more
- comm2: (embryonic stage 5, RNA in situ); (embryonic stage 4, RNA in situ); 1 more
- Coop: (embryonic stage 5, RNA in situ); (embryonic stage 6, RNA in situ); 1 more
- Cpr78Cb: (embryonic stage 6, RNA in situ); (embryonic stage 5, RNA in situ); 1 more
- CrebA: (embryonic stage 6, RNA in situ); (embryonic stage 5, RNA in situ); 1 more
- crq: (embryonic stage 5, RNA in situ); (embryonic stage 6, RNA in situ); 1 more
- Cyp18a1: (embryonic stage 4, RNA in situ); (embryonic stage 5, RNA in situ); 1 more
- Cyp310a1: (embryonic stage 6, RNA in situ); (embryonic stage 4, RNA in situ); 1 more
- D: (embryonic stage 5, RNA in situ); (embryonic stage 6, RNA in situ); 1 more
- D2hgdh: (embryonic stage 5, RNA in situ); (embryonic stage 6, RNA in situ); 1 more
- dan: (embryonic stage 4, RNA in situ); (embryonic stage 5, RNA in situ); 1 more
- danr: (embryonic stage 6, RNA in situ); (embryonic stage 4, RNA in situ); 1 more
- dbo: (embryonic stage 5, RNA in situ); (embryonic stage 6, RNA in situ); 1 more
- disco: (embryonic stage 6, RNA in situ); (embryonic stage 5, RNA in situ); 1 more
- dnr1: (embryonic stage 6, RNA in situ); (embryonic stage 4, RNA in situ); 1 more
- Doc1: (embryonic stage 4, RNA in situ); (embryonic stage 5, RNA in situ); 1 more
- Dph1 (Diphthamide biosynthesis 1): (embryonic stage 4, RNA in situ); (embryonic stage 5, RNA in situ); 1 more
- dpr17: (embryonic stage 6, RNA in situ); (embryonic stage 5, RNA in situ); 1 more
- Drat: (embryonic stage 4, RNA in situ); (embryonic stage 5, RNA in situ); 1 more
- drl: (embryonic stage 5, RNA in situ); (embryonic stage 4, RNA in situ); 1 more
- drm: (embryonic stage 5, RNA in situ); (embryonic stage 6, RNA in situ); 1 more
- drongo: (embryonic stage 4, RNA in situ); (embryonic stage 5, RNA in situ); 1 more
- E2f1: (embryonic stage 5, RNA in situ); (embryonic stage 6, RNA in situ); 1 more
- ebd1: (embryonic stage 5, RNA in situ); (embryonic stage 4, RNA in situ); 1 more
- Ect3: (embryonic stage 5, RNA in situ); (embryonic stage 4, RNA in situ); 1 more
- Egfr (Epidermal growth factor receptor): (embryonic stage 6, RNA in situ); (embryonic stage 4, RNA in situ); 1 more
- Egfrap: (embryonic stage 6, RNA in situ); (embryonic stage 5, RNA in situ); 1 more
- Elba1 (Early boundary activity 1): (embryonic stage 5, RNA in situ); (embryonic stage 4, RNA in situ); 1 more
- Elba2: (embryonic stage 5, RNA in situ); (embryonic stage 6, RNA in situ); 1 more
- erm: (embryonic stage 4, RNA in situ); (embryonic stage 5, RNA in situ); 1 more
- Esp: (embryonic stage 5, RNA in situ); (embryonic stage 4, RNA in situ); 1 more
- exd: (embryonic stage 6, RNA in situ); (embryonic stage 4, RNA in situ); 1 more
- eya: (embryonic stage 4, RNA in situ); (embryonic stage 6, RNA in situ); 1 more
- fok: (embryonic stage 4, RNA in situ); (embryonic stage 5, RNA in situ); 1 more
- Gasp: (embryonic stage 6, RNA in situ); (embryonic stage 4, RNA in situ); 1 more
- Gbs-70E: (embryonic stage 5, RNA in situ); (embryonic stage 4, RNA in situ); 1 more
- geko: (embryonic stage 5, RNA in situ); (embryonic stage 6, RNA in situ); 1 more
- GlcAT-P: (embryonic stage 5, RNA in situ); (embryonic stage 6, RNA in situ); 1 more
- grnd: (embryonic stage 6, RNA in situ); (embryonic stage 5, RNA in situ); 1 more
- gt: (embryonic stage 5, RNA in situ); (embryonic stage 4, RNA in situ); 1 more
- gukh: (embryonic stage 4, RNA in situ); (embryonic stage 6, RNA in situ); 1 more
- Hacl: (embryonic stage 4, RNA in situ); (embryonic stage 5, RNA in situ); 1 more
- halo: (embryonic stage 4, RNA in situ); (embryonic stage 6, RNA in situ); 1 more
- HGTX: (embryonic stage 6, RNA in situ); (embryonic stage 5, RNA in situ); 1 more
- hid: (embryonic stage 6, RNA in situ); (embryonic stage 5, RNA in situ); 1 more
- hkb: (embryonic stage 5, RNA in situ); (embryonic stage 6, RNA in situ); 1 more
- how: (embryonic stage 4, RNA in situ); (embryonic stage 5, RNA in situ); 1 more
- htl: (embryonic stage 5, RNA in situ); (embryonic stage 4, RNA in situ); 1 more
- jbug: (embryonic stage 4, RNA in situ); (embryonic stage 5, RNA in situ); 1 more
- Kr: (embryonic stage 6, RNA in situ); (embryonic stage 5, RNA in situ); 1 more
- l(1)G0289: (embryonic stage 6, RNA in situ); (embryonic stage 5, RNA in situ); 1 more
- l(1)sc (lethal of scute): (embryonic stage 4, RNA in situ); (embryonic stage 5, RNA in situ); 1 more
- Lac: (embryonic stage 5, RNA in situ); (embryonic stage 4, RNA in situ); 1 more
- Lmx1a: (embryonic stage 5, RNA in situ); (embryonic stage 4, RNA in situ); 1 more
- lok: (embryonic stage 4, RNA in situ); (embryonic stage 5, RNA in situ); 1 more
- mas: (embryonic stage 5, RNA in situ); (embryonic stage 4, RNA in situ); 1 more
- MESR3: (embryonic stage 6, RNA in situ); (embryonic stage 5, RNA in situ); 1 more
- Mhcl: (embryonic stage 5, RNA in situ); (embryonic stage 4, RNA in situ); 1 more
- milt: (embryonic stage 6, RNA in situ); (embryonic stage 4, RNA in situ); 1 more
- mira: (embryonic stage 6, RNA in situ); (embryonic stage 4, RNA in situ); 1 more
- Mkp3: (embryonic stage 6, RNA in situ); (embryonic stage 4, RNA in situ); 1 more
- mspo: (embryonic stage 5, RNA in situ); (embryonic stage 4, RNA in situ); 1 more
- MsrA: (embryonic stage 5, RNA in situ); (embryonic stage 4, RNA in situ); 1 more
- Mul1: (embryonic stage 5, RNA in situ); (embryonic stage 6, RNA in situ); 1 more
- Mvd: (embryonic stage 4, RNA in situ); (embryonic stage 6, RNA in situ); 1 more
- Myc: (embryonic stage 4, RNA in situ); (embryonic stage 5, RNA in situ); 1 more
- Nak: (embryonic stage 4, RNA in situ); (embryonic stage 6, RNA in situ); 1 more
- ND-15: (embryonic stage 6, RNA in situ); (embryonic stage 5, RNA in situ); 1 more
- Ndae1: (embryonic stage 4, RNA in situ); (embryonic stage 6, RNA in situ); 1 more
- Nek2: (embryonic stage 5, RNA in situ); (embryonic stage 4, RNA in situ); 1 more
- NimC4: (embryonic stage 5, RNA in situ); (embryonic stage 4, RNA in situ); 1 more
- noc: (embryonic stage 5, RNA in situ); (embryonic stage 6, RNA in situ); 1 more
- Nplp2: (embryonic stage 5, RNA in situ); (embryonic stage 4, RNA in situ); 1 more
- nub: (embryonic stage 5, RNA in situ); (embryonic stage 6, RNA in situ); 1 more
- nuf: (embryonic stage 4, RNA in situ); (embryonic stage 5, RNA in situ); 1 more
- numb: (embryonic stage 6, RNA in situ); (embryonic stage 4, RNA in situ); 1 more
- path: (embryonic stage 6, RNA in situ); (embryonic stage 4, RNA in situ); 1 more
- pdgy: (embryonic stage 5, RNA in situ); (embryonic stage 6, RNA in situ); 1 more
- Pepck1: (embryonic stage 4, RNA in situ); (embryonic stage 6, RNA in situ); 1 more
- Pfrx: (embryonic stage 6, RNA in situ); (embryonic stage 4, RNA in situ); 1 more
- phyl: (embryonic stage 6, RNA in situ); (embryonic stage 4, RNA in situ); 1 more
- Pino (Pinocchio): (embryonic stage 4, RNA in situ); (embryonic stage 6, RNA in situ); 1 more
- Pka-C3: (embryonic stage 6, RNA in situ); (embryonic stage 5, RNA in situ); 1 more
- prage: (embryonic stage 5, RNA in situ); (embryonic stage 4, RNA in situ); 1 more
- pros: (embryonic stage 4, RNA in situ); (embryonic stage 6, RNA in situ); 1 more
- Prx5: (embryonic stage 5, RNA in situ); (embryonic stage 4, RNA in situ); 1 more
- pxb (pxb): (embryonic stage 5, RNA in situ); (embryonic stage 6, RNA in situ); 1 more
- Rac2: (embryonic stage 5, RNA in situ); (embryonic stage 6, RNA in situ); 1 more
- RanGAP: (embryonic stage 5, RNA in situ); (embryonic stage 6, RNA in situ); 1 more
- RapGAP1: (embryonic stage 4, RNA in situ); (embryonic stage 6, RNA in situ); 1 more
- rau: (embryonic stage 5, RNA in situ); (embryonic stage 6, RNA in situ); 1 more
- rdx: (embryonic stage 5, RNA in situ); (embryonic stage 6, RNA in situ); 1 more
- Rel: (embryonic stage 5, RNA in situ); (embryonic stage 4, RNA in situ); 1 more
- row: (embryonic stage 6, RNA in situ); (embryonic stage 5, RNA in situ); 1 more
- S: (embryonic stage 4, RNA in situ); (embryonic stage 6, RNA in situ); 1 more
- sala: (embryonic stage 4, RNA in situ); (embryonic stage 5, RNA in situ); 1 more
- Sarm: (embryonic stage 6, RNA in situ); (embryonic stage 5, RNA in situ); 1 more
- scat: (embryonic stage 6, RNA in situ); (embryonic stage 4, RNA in situ); 1 more
- Sec61beta (Sec61 beta subunit): (embryonic stage 6, RNA in situ); (embryonic stage 5, RNA in situ); 1 more
- Sema5c: (embryonic stage 4, RNA in situ); (embryonic stage 5, RNA in situ); 1 more
- Septin5: (embryonic stage 4, RNA in situ); (embryonic stage 5, RNA in situ); 1 more
- seq: (embryonic stage 4, RNA in situ); (embryonic stage 6, RNA in situ); 1 more
- shep: (embryonic stage 5, RNA in situ); (embryonic stage 6, RNA in situ); 1 more
- shg: (embryonic stage 6, RNA in situ); (embryonic stage 5, RNA in situ); 1 more
- Shrm: (embryonic stage 4, RNA in situ); (embryonic stage 5, RNA in situ); 1 more
- slim: (embryonic stage 6, RNA in situ); (embryonic stage 5, RNA in situ); 1 more
- Slimp: (embryonic stage 5, RNA in situ); (embryonic stage 6, RNA in situ); 1 more
- slp2: (embryonic stage 5, RNA in situ); (embryonic stage 4, RNA in situ); 1 more
- so: (embryonic stage 5, RNA in situ); (embryonic stage 4, RNA in situ); 1 more
- sob: (embryonic stage 5, RNA in situ); (embryonic stage 4, RNA in situ); 1 more
- srp: (embryonic stage 6, RNA in situ); (embryonic stage 5, RNA in situ); 1 more
- step: (embryonic stage 5, RNA in situ); (embryonic stage 4, RNA in situ); 1 more
- Svil: (embryonic stage 6, RNA in situ); (embryonic stage 4, RNA in situ); 1 more
- tap: (embryonic stage 5, RNA in situ); (embryonic stage 6, RNA in situ); 1 more
- term: (embryonic stage 4, RNA in situ); (embryonic stage 5, RNA in situ); 1 more
- TfIIFalpha: (embryonic stage 5, RNA in situ); (embryonic stage 6, RNA in situ); 1 more
- TH1: (embryonic stage 6, RNA in situ); (embryonic stage 4, RNA in situ); 1 more
- Thor (thor): (embryonic stage 4, RNA in situ); (embryonic stage 6, RNA in situ); 1 more
- tinc: (embryonic stage 6, RNA in situ); (embryonic stage 4, RNA in situ); 1 more
- tkv (thickveins): (embryonic stage 6, RNA in situ); (embryonic stage 5, RNA in situ); 1 more
- tld: (embryonic stage 6, RNA in situ); (embryonic stage 4, RNA in situ); 1 more
- tmod: (embryonic stage 4, RNA in situ); (embryonic stage 5, RNA in situ); 1 more
- toc: (embryonic stage 6, RNA in situ); (embryonic stage 5, RNA in situ); 1 more
- Toll-6: (embryonic stage 5, RNA in situ); (embryonic stage 6, RNA in situ); 1 more
- toy: (embryonic stage 5, RNA in situ); (embryonic stage 4, RNA in situ); 1 more
- Traf4: (embryonic stage 5, RNA in situ); (embryonic stage 6, RNA in situ); 1 more
- trbl: (embryonic stage 4, RNA in situ); (embryonic stage 6, RNA in situ); 1 more
- trn (tartan): (embryonic stage 4, RNA in situ); (embryonic stage 5, RNA in situ); 1 more
- tsh: (embryonic stage 6, RNA in situ); (embryonic stage 4, RNA in situ); 1 more
- Tsp: (embryonic stage 6, RNA in situ); (embryonic stage 4, RNA in situ); 1 more
- Ttd14 (TRPL translocation defect 14): (embryonic stage 5, RNA in situ); (embryonic stage 4, RNA in situ); 1 more
- ttk: (embryonic stage 6, RNA in situ); (embryonic stage 4, RNA in situ); 1 more
- twin: (embryonic stage 4, RNA in situ); (embryonic stage 5, RNA in situ); 1 more
- Vdup1: (embryonic stage 6, RNA in situ); (embryonic stage 5, RNA in situ); 1 more
- veil: (embryonic stage 6, RNA in situ); (embryonic stage 5, RNA in situ); 1 more
- vls: (embryonic stage 6, RNA in situ); (embryonic stage 4, RNA in situ); 1 more
- wg: (embryonic stage 4, RNA in situ); (embryonic stage 6, RNA in situ); 1 more
- yellow-e3: (embryonic stage 4, RNA in situ); (embryonic stage 5, RNA in situ); 1 more
- zen: (embryonic stage 4, RNA in situ); (embryonic stage 6, RNA in situ); 1 more
- Zmynd8: (embryonic stage 6, RNA in situ); (embryonic stage 5, RNA in situ); 1 more

Further genes annotated to more specific terms (158):
Optix, Cyp6d5, Btk, bbg, Dll, pdm2, CG3097, siz, eIF3j, Ptr, DnaJ-1, Tre1, Atet, Hmx, Dgk, pnt, shn, Ppa, pcs, apt, CG33298, Pvf3, Mitf, nod, Cad74A,
fd102C, Atg18a, CG1663, phu, exex, ush, CG2915, E5, CG3764, Bili, fz2, rad50, tup, CG15696, retn, Sirt4, Doc2, odd, dlp, Six4, ZnT63C, Awh, Cdk7, E(spl)m5-HLH, neur,
ci, corto, grn, CG8066, Meltrin, RalGPS, Nin, kni, Lim1, Blimp-1, CG30431, DAT, CycE, rib, rho, Pcl, hb, Dr, fkh, oc, Lrt, GluRIA, LManII, CG42342, lab,
Doc3, btn, CG5346, sprt, janA, CG10979, knrl, Trim9, CG6983, ind, fd19B, zfh2, kn, croc, kek5, L, CG8001, Myo31DF, cnc, EloA, sktl, Rx, link, CG5888, kel,
CG12420, tll, Ocho, insc, Invadolysin, bowl, egr, scw, CG14711, p115, Cyt-b5, smo, Hsp83, vnd, esg, Sec22, Gpo1, rst, CG7800, Neu2, CG13287, lov, Dus2, grim, run,
Ndfip, CG13653, bmm, net, SoxN, Prx6c, RhoGEF3, btd, hry, CG13868, 18w, CG17786, tipE, salm, msps, slp1, byn, Ilp4, brwl, Lrch, mid, mfas, jing, hbn, Delta,
CenB1A, Su(H), gsb, brat, grh, ems, ASPP, fj
